Organism: Homo sapiens
Source: Probes & Drugs

Targets (8):
- ALDH1A1 (aldehyde dehydrogenase 1 family member A1): biochemical pActivity 4.5
- HSD17B10 (hydroxysteroid 17-beta dehydrogenase 10): biochemical pActivity 4.5
- KMT2A (lysine methyltransferase 2A): biochemical pActivity 5.45
- MAPK1 (mitogen-activated protein kinase 1): biochemical pActivity 5.5
- MAPT (microtubule associated protein tau): biochemical pActivity 5.2
- MEN1 (menin 1): biochemical pActivity 5.45
- RORC (RAR related orphan receptor C): biochemical pActivity 4.45
- TSHR (thyroid stimulating hormone receptor): biochemical pActivity 5.2

Compound: WAY-310298
